Organism: Homo sapiens
Source: Gene Ontology annotations
Aspect: cellular component
Evidence codes: IBA biological aspect of ancestor; IC inferred by curator; IDA direct assay; IEA electronic annotation; ISS sequence or structural similarity; TAS traceable author statement

Genes annotated directly (29):
- AKAP6 (A-kinase anchoring protein 6): located in, ISS (part of regular ventricular cardiac myocyte) PMID:9679148
- ANK2 (ankyrin 2): located in, ISS (part of heart)
- ANK3 (ankyrin 3): located in, ISS (part of cardiac muscle cell); ISS
- ATP1B1 (ATPase Na+/K+ transporting subunit beta 1): located in, ISS (part of heart); IEA
- ATP2A2 (ATPase sarcoplasmic/endoplasmic reticulum Ca2+ transporting 2): colocalizes with, IDA (part of heart left ventricle) PMID:16402920
- CAMK2D (calcium/calmodulin dependent protein kinase II delta): is active in, ISS
- CDH2 (cadherin 2): is active in, IBA | located in, ISS; IEA
- CXADR (CXADR cell adhesion molecule): is active in, IBA | located in, IDA PMID:15533241
- DES (desmin): located in, IDA PMID:24200904; IDA PMID:26724190
- DLG1 (discs large MAGUK scaffold protein 1): located in, TAS PMID:21164104
- DSC2 (desmocollin 2): located in, IDA (part of cardiac muscle cell) PMID:21062920; IDA (part of myocardium) PMID:21220045; IDA (part of heart) PMID:23863954
- DSG2 (desmoglein 2): located in, IDA (part of heart) PMID:23381804; ISS; IEA
- DSP (desmoplakin): is active in, IBA | located in, IDA (part of heart) PMID:22781308; IDA (part of left ventricle myocardium) PMID:22889254; IDA (part of heart) PMID:23381804; ISS; 1 more
- FGF13 (fibroblast growth factor 13): located in, ISS; IEA; ISS (part of regular ventricular cardiac myocyte) PMID:21817159
- FXYD1 (FXYD domain containing ion transport regulator 1): located in, ISS
- GJA1 (gap junction protein alpha 1): located in, IDA (part of left ventricle myocardium) PMID:22889254; IDA (part of heart) PMID:23381804; ISS; IEA
- GJA5 (gap junction protein alpha 5): located in, IDA (part of muscle cell; part of myocardium of atrium) PMID:16790700; TAS PMID:23348765
- GJC1 (gap junction protein gamma 1): located in, TAS PMID:23348765
- JUP (junction plakoglobin): located in, IDA (part of heart) PMID:22781308; IDA (part of left ventricle myocardium) PMID:22889254; IDA (part of heart) PMID:23381804
- KCNA5 (potassium voltage-gated channel subfamily A member 5): is active in, IBA | located in, IDA (part of myocardium of ventricle; part of myocardium of atrium) PMID:7615797; IEA
- OBSL1 (obscurin like cytoskeletal adaptor 1): located in, TAS PMID:17289344
- PGM5 (phosphoglucomutase 5): located in, IDA PMID:8175905
- PKP2 (plakophilin 2): is active in, IBA | located in, IDA (part of heart) PMID:22781308; ISS; IEA
- RANGRF (RAN guanine nucleotide release factor): located in, IEA; ISS PMID:18184654
- SCN1B (sodium voltage-gated channel beta subunit 1): located in, ISS (part of cardiac muscle cell); IEA
- SCN5A (sodium voltage-gated channel alpha subunit 5): located in, IDA PMID:15579534; ISS (part of cardiac muscle cell); ISS; IEA; 1 more
- SLC8A1 (solute carrier family 8 member A1): located in, TAS PMID:17614935; ISS (part of regular ventricular cardiac myocyte)
- TMEM65 (transmembrane protein 65): located in, IDA PMID:26403541; IEA
- YWHAH (tyrosine 3-monooxygenase/tryptophan 5-monooxygenase activation protein eta): located in, IC PMID:16728661

Genes annotated directly: located in, IEA (16):
SLC9A1 ATP1A2 ANKRD23 CTNNA1 CAV3 MYH1 FHOD1 ITGB6 VAMP5 ITGB1 SCN1A SLC31A1 SLC2A1 OBSCN KCNJ2 CTNNB1

Genes annotated directly: located in, ISS; IEA (4):
PAK1, PIK3CA, SCN4B, SPTBN4

Further genes annotated to more specific terms (4):
- CTNNA3 (catenin alpha 3)
- NRAP (nebulin related anchoring protein)
- ACTN1 (actinin alpha 1)
- SPTAN1 (spectrin alpha, non-erythrocytic 1)

GO term: intercalated disc
A complex cell-cell junction at which myofibrils terminate in cardiomyocytes; mediates mechanical and electrochemical integration between individual cardiomyocytes. The intercalated disc contains regions of tight mechanical attachment (fasciae adherentes and desmosomes) and electrical coupling (gap junctions) between adjacent cells.
Identifier: GO:0014704
Synonyms: intercalated disk
Parent terms: is a cell-cell contact zone
Child terms with annotated genes: fascia adherens (9)
